Organism: Mus musculus
Source: miEAA, miRTarBase mature

microRNAs (5):
mmu-miR-15a-5p, mmu-miR-190a-5p, mmu-miR-301b-3p, mmu-miR-30e-5p, mmu-miR-362-5p

microRNA set: Tenm3
